Organism: Homo sapiens
Source: Harmonizome dataset GeneRIF Biological Term Annotations
Set type: biological term
Association: gene-biological term associations from literature-supported statements describing functions of genes
Measurement: association by literature curation

Genes (8):
- ATP7B (ATPase copper transporting beta)
- BRCA2 (BRCA2 DNA repair associated)
- DCC (DCC netrin 1 receptor)
- NLRP7 (NLR family pyrin domain containing 7)
- PALB2 (partner and localizer of BRCA2)
- PPM1D (protein phosphatase, Mg2+/Mn2+ dependent 1D)
- TJP2 (tight junction protein 2)
- TSC2 (TSC complex subunit 2)

Gene list: proteintruncating
